Organism: Mus musculus
Source: Mouse Genome Informatics, Mammalian Phenotype annotations of single-gene genotypes

Genes whose perturbation gives this phenotype (1):
- Tmem107 (transmembrane protein 107): Tmem107<schlei>/Tmem107<schlei> PMID:22698544

Phenotype: short presphenoid bone
reduced length of the anterior part of the body of the sphenoid bone in front of the basisphenoid; it is usually a separate bone in the young or fetus, but becomes a part of the sphenoid in the adult
Identifier: MP:0004451
Synonyms: decreased presphenoid bone length; reduced presphenoid bone length
Parent terms: is a small presphenoid bone; is a short facial bone
